# ago2

Organism: Danio rerio
Source: FishEnrichr library GO Biological Process 2018
Set type: genes annotated to a Gene Ontology biological process

Genes (28):
abcb10 alas2 rps27 rps3 rbpms sparc pdcd2 meis1b ptpn9a flvcr1 clpxa stat5a klf1 rpl35a prdm12b rpl11 chrac1 casp3a ncoa4 cicb atp5if1a sfxn4 rps29 tspo kat5a
casp3b trim33 atp5if1b
